# Deficiency of phosphorylase kinase

Organism: Homo sapiens
Source: DisGeNET, all sources
Class: Disease or Syndrome

Score below 0.1, mostly text-mined (8):
PHKA2, APRT, MFAP1, PHKB, PHKG2, COX8A, G6PC1, XIC

UMLS: C1291390
